Organism: Canis lupus familiaris
Source: Gene Ontology annotations
Aspect: cellular component
Evidence codes: IBA biological aspect of ancestor; IEA electronic annotation; ISS sequence or structural similarity

Genes annotated directly (1):
- RPL18 (ribosomal protein L18): part of, ISS; IBA; IEA

Genes annotated directly: part of, IBA (31):
- A0A8I3MCP6
- A0A8I3MPT3
- A0A8I3MSV8
- A0A8I3MY99
- A0A8I3N0Y6
- A0A8I3NSS3
- A0A8I3NYQ5
- A0A8I3P7V1
- A0A8I3PM43
- A0A8I3Q483
- A0A8I3QER7
- A0A8I3RZX6
- LOC100682801 (60S ribosomal protein L30-like)
- LOC100685685 (60S ribosomal protein L34-like)
- LOC100686592 (60S ribosomal protein L30-like)
- LOC100687687 (60S ribosomal protein L36a-like)
- LOC100856765 (60S ribosomal protein L4-like)
- LOC102155800 (60S ribosomal protein L36a-like)
- LOC102156556 (60S ribosomal protein L36a-like)
- LOC102157323 (60S ribosomal protein L36a-like)
- LOC111096443 (60S ribosomal protein L34-like)
- LOC119868317 (uncharacterized LOC119868317)
- LOC119877541 (60S ribosomal protein L4-like)
- LOC608703 (60S ribosomal protein L26)
- LOC610388 (60S ribosomal protein L36a-like)
- RPL10 (ribosomal protein L10)
- RPL29 (ribosomal protein L29)
- RPL34 (ribosomal protein L34)
- RPL36 (ribosomal protein L36)
- RPL36AL (ribosomal protein L36a like)
- RPL4 (ribosomal protein L4)

Genes annotated directly: part of, IBA; IEA (161):
A0A8I3MFN0, A0A8I3MH53, A0A8I3MH57, A0A8I3MIG3, A0A8I3MIK7, A0A8I3MIL1, A0A8I3MKB4, A0A8I3ML69, A0A8I3MME4, A0A8I3MQ91, A0A8I3MQA9, A0A8I3MTZ2, A0A8I3MVA1, A0A8I3MWI7, A0A8I3MY50, A0A8I3MYT3, A0A8I3MZ02, A0A8I3N0R0, A0A8I3N253, A0A8I3N3Q2, A0A8I3N5A6, A0A8I3N5V6, A0A8I3N6Y5, A0A8I3NAJ4, A0A8I3NBC5,
A0A8I3NEV9, A0A8I3NJK5, A0A8I3NJT5, A0A8I3NKF2, A0A8I3NKT5, A0A8I3NNK8, A0A8I3NNW4, A0A8I3NPC2, A0A8I3NR01, A0A8I3NRG8, A0A8I3NSI9, A0A8I3NV43, A0A8I3NVU5, A0A8I3NWX5, A0A8I3NXC5, A0A8I3NXS2, A0A8I3P0W3, A0A8I3P1A7, A0A8I3P526, A0A8I3P5J5, A0A8I3P7D0, A0A8I3P7N2, A0A8I3P848, A0A8I3P934, A0A8I3PC01,
A0A8I3PCR9, A0A8I3PEN2, A0A8I3PGP8, A0A8I3PHB8, A0A8I3PHW2, A0A8I3PHX4, A0A8I3PIG4, A0A8I3PJX7, A0A8I3PKS1, A0A8I3PLT9, A0A8I3PMC8, A0A8I3PMH9, A0A8I3PNK6, A0A8I3PTV2, A0A8I3PTW2, A0A8I3PX95, A0A8I3Q1L2, A0A8I3Q2V8, A0A8I3Q5J9, A0A8I3Q654, A0A8I3Q703, A0A8I3Q7M1, A0A8I3Q8U4, A0A8I3Q8U8, A0A8I3QVP2,
A0A8I3QWC8, A0A8I3QX28, A0A8I3RQR8, A0A8I3RTS4, A0A8I3RWN5, A0A8I3RX87, A0A8I3RZN9, A0A8I3RZY1, A0A8I3S048, A0A8I3S0L3, A0A8I3S1K4, A0A8I3S3E7, A0A8I3S3I3, A0A8I3S3N1, A0A8I3S4B1, A0A8I3S5Y0, A0A8I3S6U6, A0A8I3SAH2, A0A8I3SCD0, LOC100683928, LOC100684485, LOC100685290, LOC100686364, LOC100686620, LOC100687166,
LOC100856299, LOC102153530, LOC102154393, LOC102157274, LOC106557657, LOC106557682, LOC106557693, LOC106557771, LOC106557880, LOC106558139, LOC106558335, LOC106558419, LOC106558887, LOC106558923, LOC106559080, LOC106559163, LOC106559504, LOC106559613, LOC106559663, LOC106559787, LOC106560013, LOC111096978, LOC119864483, LOC119865614, LOC119868360,
LOC119870509, LOC119871403, LOC119872019, LOC119873878, LOC119876347, LOC119876411, LOC119876965, LOC119877482, LOC119879425, LOC119880471, LOC479087, LOC490332, LOC607191, LOC608750, RPL10A, RPL10L, RPL12, RPL13, RPL13A, RPL14, RPL15, RPL18A, RPL23, RPL24, RPL27,
RPL28, RPL3, RPL32, RPL37A, RPL38, RPL7, RPL7A, RPL7L1, RPL8, RPL9, RPLP0

Genes annotated directly: part of, IEA (15):
- RPL3L (ribosomal protein L3 like)
- A0A8I3NL12
- A0A8I3PAX7
- A0A8I3MJP9
- A0A8I3P022
- RPL35A (ribosomal protein L35a)
- A0A8I3Q534
- A0A8I3N9B2
- RPL22 (ribosomal protein L22)
- RPLP1
- RPLP2
- A0A8I3N7W1
- A0A8I3MUQ1
- A0A8I3QML4
- UBA52 (ubiquitin A-52 residue ribosomal protein fusion product 1)

Genes annotated directly: part of, IEA; IBA (6):
A0A8I3MP22, A0A8I3PE87, A0A8I3QM43, RPL19, RPL30, RPL35

GO term: cytosolic large ribosomal subunit
The large subunit of a ribosome located in the cytosol.
Identifier: GO:0022625
Parent terms: is a large ribosomal subunit; part of cytosolic ribosome
